R3HCC1
Homo sapiens, miEAA, NPInter mature

microRNAs (11):
hsa-miR-330-3p, hsa-miR-744-3p, hsa-miR-99a-3p, hsa-miR-125a-3p, hsa-miR-185-3p, hsa-miR-675-3p, hsa-miR-154-3p, hsa-miR-1228-3p, hsa-miR-1293, hsa-miR-1972, hsa-miR-99b-3p
